Organism: Homo sapiens
Source: miEAA, miRPathDB Reactome mature

microRNAs (2):
hsa-miR-4465 hsa-miR-1297

microRNA set: Calcitonin-like ligand receptors
